short stature and advanced bone age, with or without early-onset osteoarthritis and/or osteochondritis dissecans
Homo sapiens, GenCC gene-disease validity submissions

Identifier: MONDO:0100462

Genes (1):
- ACAN (aggrecan): definitive (autosomal dominant, Ambry Genetics); strong (autosomal dominant, PanelApp Australia) PMID:19110214 PMID:20137779
